# MP:0003562 abnormal pancreatic beta cell physiology

Organism: Mus musculus
Source: Enrichr library MGI Mammalian Phenotype 2017
Set type: genes associated with a phenotype

Genes (33):
- Adra1b (adrenergic receptor, alpha 1b)
- Alx3 (aristaless-like homeobox 3)
- Bad (BCL2-associated agonist of cell death)
- Cacna1d (calcium channel, voltage-dependent, L type, alpha 1D subunit)
- Cacna1e (calcium channel, voltage-dependent, R type, alpha 1E subunit)
- Cadps2 (Ca2+-dependent activator protein for secretion 2)
- Eif2ak3 (eukaryotic translation initiation factor 2 alpha kinase 3)
- Fem1b (fem 1 homolog b)
- Gem (GTP binding protein overexpressed in skeletal muscle)
- Gjd2 (gap junction protein, delta 2)
- Hipk3 (homeodomain interacting protein kinase 3)
- Hprt1 (hypoxanthine phosphoribosyltransferase 1)
- Ifng (interferon gamma)
- INS
- Kcnb1 (potassium voltage gated channel, Shab-related subfamily, member 1)
- Lep (leptin)
- Lepr (leptin receptor)
- Mapk13 (mitogen-activated protein kinase 13)
- Mnx1 (motor neuron and pancreas homeobox 1)
- Mpg (N-methylpurine-DNA glycosylase)
- Myd88 (myeloid differentiation primary response gene 88)
- Pdx1 (pancreatic and duodenal homeobox 1)
- Rapgef3 (Rap guanine nucleotide exchange factor (GEF) 3)
- Rims2 (regulating synaptic membrane exocytosis 2)
- Rps6kb1 (ribosomal protein S6 kinase B1)
- Sec61a1 (SEC61 translocon subunit alpha 1)
- Sgpp2 (sphingosine-1-phosphate phosphatase 2)
- Slc30a8 (solute carrier family 30 (zinc transporter), member 8)
- Snap25 (synaptosomal-associated protein 25)
- Spop (speckle-type BTB/POZ protein)
- Tgfbi (transforming growth factor, beta induced)
- Tlr3 (toll-like receptor 3)
- Tpcn2 (two pore segment channel 2)
